# Overactive Bladder

Organism: Homo sapiens
Source: DisGeNET, all sources
Class: Disease or Syndrome

Score 0.3 or more (4):
NGF, TRPA1, ADCYAP1, EDN1

Score 0.1 to 0.3 (6):
- BDKRB1 (bradykinin receptor B1)
- NQO1 (NAD(P)H quinone dehydrogenase 1)
- GJA1 (gap junction protein alpha 1)
- GJA5 (gap junction protein alpha 5)
- NRG1 (neuregulin 1)
- ADRB3 (adrenoceptor beta 3)

Score below 0.1, mostly text-mined (55):
- BDNF (brain derived neurotrophic factor)
- KLK3 (kallikrein related peptidase 3)
- TAC1 (tachykinin precursor 1)
- TRPV1 (transient receptor potential cation channel subfamily V member 1)
- AKT1 (AKT serine/threonine kinase 1)
- CD68 (CD68 molecule)
- CRH (corticotropin releasing hormone)
- CRP (C-reactive protein)
- DMD (dystrophin)
- OPN1MW (opsin 1, medium wave sensitive)
- GNRHR (gonadotropin releasing hormone receptor)
- HSPG2 (heparan sulfate proteoglycan 2)
- ICAM1 (intercellular adhesion molecule 1)
- IL1A (interleukin 1 alpha)
- IL6 (interleukin 6)
- CXCL10 (C-X-C motif chemokine ligand 10)
- INSRR (insulin receptor related receptor)
- ITPR1 (inositol 1,4,5-trisphosphate receptor type 1)
- ITPR3 (inositol 1,4,5-trisphosphate receptor type 3)
- KCNMA1 (potassium calcium-activated channel subfamily M alpha 1)
- KITLG (KIT ligand)
- MYLK (myosin light chain kinase)
- MYO5A (myosin VA)
- NEFL (neurofilament light chain)
- NTRK1 (neurotrophic receptor tyrosine kinase 1)
- ABCB1 (ATP binding cassette subfamily B member 1)
- PLAG1 (PLAG1 zinc finger)
- PRKCD (protein kinase C delta)
- PROS1 (protein S)
- SLC6A3 (solute carrier family 6 member 3)
- TRIM21 (tripartite motif containing 21)
- RO60 (Ro60, Y RNA binding protein)
- TACR1 (tachykinin receptor 1)
- TEK (TEK receptor tyrosine kinase)
- TPM3 (tropomyosin 3)
- TRPC6 (transient receptor potential cation channel subfamily C member 6)
- UPK1B (uroplakin 1B)
- VEGFA (vascular endothelial growth factor A)
- BEST1 (bestrophin 1)
- WAS (WASP actin nucleation promoting factor)
- ARHGEF2 (Rho/Rac guanine nucleotide exchange factor 2)
- ROCK2 (Rho associated coiled-coil containing protein kinase 2)
- NPEPPS (aminopeptidase puromycin sensitive)
- BRD1 (bromodomain containing 1)
- PSAT1 (phosphoserine aminotransferase 1)
- MDFIC (MyoD family inhibitor domain containing)
- SUFU (SUFU negative regulator of hedgehog signaling)
- SLC2A4RG (SLC2A4 regulator)
- SLC17A9 (solute carrier family 17 member 9)
- P2RY12 (purinergic receptor P2Y12)
- MIR139 (microRNA 139)
- MIR200C (microRNA 200c)
- MIR221 (microRNA 221)
- OPN1MW2 (opsin 1, medium wave sensitive 2)
- OPN1MW3 (opsin 1, medium wave sensitive 3)

UMLS: C0878773
